Organism: Drosophila melanogaster
Source: Gene Ontology annotations
Aspect: molecular function
Evidence codes: IBA biological aspect of ancestor; IEA electronic annotation

Genes annotated directly (1):
- CG2794 (uncharacterized protein): enables, IEA; IBA

GO term: pseudouridylate synthase activity
Catalysis of the reaction: D-ribose 5-phosphate + uracil = H2O + pseudouridine 5'-phosphate.
Identifier: GO:0004730
Synonyms: pseudouridine monophosphate synthase activity; pseudouridine-5'-phosphate glycosidase activity
Parent terms: is a hydro-lyase activity
